Organism: Homo sapiens
Source: Enrichr library DepMap WG CRISPR Screens Sanger CellLines 2019
Set type: genes whose CRISPR knockout reduces the fitness of a cancer cell line
Resource: https://depmap.org/

Genes (534):
UBE2F IRS2 CCNB1 OSBP FDXR LSM14A SAR1A MRGBP ATAD1 CIMIP2A MRPL23 MYCN ARPC3 CRLS1 TSC22D2 NDUFA3 RTTN NMNAT1 MRPL17 HIGD2A ASCL1 ACTR8 PFAS TXNRD1 TPI1
GLE1 ARIH2 DNAJC19 NDUFAF8 DNAJC9 PSMC5 FAM185A UBE2H MRPL55 SEC61B LGALS9 HSPD1 SARS2 FCGR3A SPRR1B SCO2 TAF5L SPMIP10 GFER RAB1A RNF2 MRPS16 H2AC18 MED1 DCAF6
INTS10 ACSL4 USP8 BAP1 WNT6 TEFM MAEA PIK3C3 CBX3 RAD52 ARHGEF35 HSCB CD3D DCUN1D1 ARFRP1 COX19 PARL LIAS MRPL41 RHOA EIF4B LGALS9C AGPAT1 TFB2M AMD1
TRPM7 FRG2C CFAP20 PPP1R14B CCDC82 BCL2 PTPMT1 PRRC2A RBMS1 ABHD17A OIP5 QRSL1 CHD4 EMC4 MRPS11 EMC2 METTL3 GLUD2 ATIC MMS19 AHCY TIMM23 NXT1 ATP5PF C22orf46P
PSMF1 DRD5 CDK4 PPP1CA MARCHF9 MRPS24 FAM50A CRISP1 OGDH GEN1 NHLRC2 SAP30 RAB21 PCM1 TAF2 MRPL27 CNOT2 COL11A2 MRPL10 MRPS25 HCFC1R1 YARS2 ATP5PB RING1 SUGT1
SRC STRADB RAD18 CAB39 RNF7 ORC3 UPK3BL1 KEAP1 TTC4 AKR7A3 TAF11 WBP1 UMPS HMGB3 POU5F1 BRWD1 EIF4EBP2 UQCRQ ZC3H13 INTS14 PAF1 GTF2IRD2 TRA2B PTMS SLC39A10
CDAN1 UROD NPL CEND1 CYRIA IGLON5 NDUFAB1 WSB2 COX6C PDIA6 MRPL47 ZMAT2 IMPDH2 CSTF1 H2AZ1 IER3IP1 COX6B1 CDK6 POLR2M SRPRB VHL NCKAP1 THAP3 UBA6 MIX23
PATZ1 C12orf42 PLA2G10 MYBL2 MRPS34 BMP8B PPP2R3C ZNF486 LAGE3 NDUFS8 SAP130 FNTB MIA2 KCNJ9 PPAN-P2RY11 MAPRE1 ATP5MGL INTS15 CD8B MYO1G MRPL46 RER1 RPL36AL SCG5 COMMD3
MBOAT7 NELFE GABARAP RPL26L1 SLC25A5 SNAPIN RARS2 MOB4 LIN54 DNAJA1 SLC20A1 TCERG1 MLLT3 WDR20 KBTBD2 MTRF1L PNISR MED26 GPX4 FURIN LIN28B MAP3K13 SVBP FPGS NDUFB10
PRP4K TMEM258 ASH2L NDUFS2 VPS52 TTF2 AP1G1 PELO KRTAP5-5 BTAF1 KRTAP12-4 SEPHS2 SINHCAF METTL5 BORA SLC30A9 COX6A1 FAR2 SNRPC NDUFS1 NIPBL UBE2D4 VPS37A MARCHF5 TIGD4
E4F1 OSTC SLC33A1 NCKAP5L A1BG GRAP COQ4 MCL1 NELFA ATP13A1 LDAH MRPS18A PIP5K1A RBM33 DLD DROSHA EXOC4 BRD8 GEMIN2 AIFM1 MTIF2 ACO2 COX7C YWHAZ PTMA
C12orf75 ZNF705G EPCAM IPO9 EIF4G2 SUPT4H1 KRTAP5-3 NIT2 POU5F1B EXOC8 EIF3H USP7 CADM4 TFAM RTEL1 NDUFA13 RFPL4A HGS NUMA1 SMG7 SURF6 TAF13 LPAR1 MIR646HG PERP
MED24 CCDC77 PSG2 ITPK1 METTL17 ZNF217 PPIE DDX3X IDI1 DLST GPR176 MRPL50 NDUFA6 F9 IGLL1 EEF2KMT MRPL39 MST1 NAA38 CELSR2 MT1F UQCR11 TBP FDPS CSNK2A3
EXOC2 MRPL35 BRD7 SPICE1 SDHB SDHD CIT PPP1R15B EMC7 EXOC7 ARID2 RNF168 ABRAXAS1 EMC3 TAF8 THG1L POLR1E RBL1 PRB4 PYURF MRPL45 SFSWAP CEP350 PDCD6IP TBCC
ALK LDB1 INTS12 ATP5PD RSPH9 GTF2IRD2B TUBG2 MTHFD1 TUFM MED29 ACTR3 UBA3 AGAP6 RLIM SOD2 HSP90AB1 MTO1 LRRC37A3 CMC1 NOMO1 BARD1 NDUFC2 MRPS22 GCSH LSM12
ARMC10 ANP32B MED12 ACTR3B RTN4IP1 SOX11 CLASRP KAT5 TRAPPC13 SANBR SLC25A38 AK2 PHOX2B THOC6 MRPL24 VPS29 PCGF1 RAB10 ISCA2 MRPL37 ZNF320 IGF1R RALBP1 IPPK ASCC3
RGCC MATR3 CHCHD3 WAPL ACIN1 AKR1D1 SSBP3 INTS5 NFE2L3 ESCO2 YWHAG NDUFA5 GABPB1 STAG2 DHODH MANF GOLT1B GLRX5 MARS2 YWHAE PIK3CA UBQLN4 MT1H ANKRD65 NDUFA11
TLK2 NDUFB1 MAD2L1BP HSP90B1 GADD45GIP1 CNPY2 MVD TIMMDC1 UQCRC1 SASS6 ISL1 KRTAP5-8 STT3A HEPN1 SMS MSH2 A1CF SLC25A51 H3C15 VPS54 PTCD3 MRPL43 MIXL1 RUMY4 COX20
HSF2 TRIM74 UQCRH GART COXFA4 WDR7 MT1B MRPS35 ATP2C1 MRPS26 AK4 YY1 FXN TRAIP XRN1 TELO2 DEFB114 YPEL5 VRK1 VOPP1 MYL12A NAA30 NOTCH2NLA CEP295 DCPH1
CAD FAM86C1P SPRR2G IPCEF1 SCAF1 MRPL32 RFK IPO7 RNF103-CHMP3 MROH6 CKS2 UBR1 EXOC5 NANOGNB LCE2B ATP5PO MZT2A TADA2B ASF1A ARHGAP11A CEP55 CDRT15 PIN4 RBSN NDUFB5
ANKRD34B MAP1LC3B AP1S2 NAE1 KIF14 HAND2 FTSJ3 MRPL44 WDR46 EPM2AIP1 IFRD1 BLM DENND10 RBM10 ZNF705D BIVM GTF2H2 ADIPOR1 KRTAP4-8 IGF2BP1 APBA2 MRPS17 PRAC1 ANLN CHORDC1
PPAT CMTR1 DSTYK ALPK3 VCX2 IFNL2 RBM48 LSM10 ANTXRL

Set: TGW
